Organism: Arabidopsis thaliana
Source: Plant Cistrome DAP-seq (O'Malley et al. 2016)
Assay: DAP-seq on native, methylated leaf genomic DNA
Peaks: 647
Target rule: peak summit from 1,000 bp upstream to 200 bp downstream of the gene start

Genes with a peak near their start (342):
MPPalpha, AT3G05440, AT4G28240, CYP702A3, AT1G78140, AT2G43180, MIR861, MIR168a, AT2G31010, APC3, GRP7, CRF4, AT4G01245, AT5G16210, AT1G56220, AT1G70950, PEN2, AT2G46200, AT5G20670, RPL23AA, AT4G00030, STE14A, AT1G79060, AT5G14011, ATL4,
PUB23, PMSR4, AT5G06980, EDA12, SESA2, CKB2, AT4G02425, ENOC, AT3G62110, AT3G58820, BIM2, AT2G07687, AT3G14330, AT4G19010, AT2G33847, FaTA, AT2G43140, AT1G78990, AT1G56165, AT4G17780, AT3G26616, SR34, MEE4, SCN1, AT5G61950,
MIR164b, SIR, CMT2, AT5G51340, CYP79C1, ROPGEF4, AT3G54000, AT5G07730, ARL2, RABA2b, AT5G51530, AT2G45610, AT1G61910, AT3G17090, ABI5, AT3G16350, AT1G73885, AT4G01270, AT3G12320, CRF2, AKR4C8, PEX22, AT5G60010, ALDH3H1, AT5G33406,
BBX9, PGLCT, AT2G25460, DEG5, AT5G10340, AT3G59650, MAKR2, AT1G76070, AT1G76065, AT4G14310, AT5G16120, AT1G12150, AT4G18950, AT4G23432, VIM1, AT3G48200, AT1G65110, LpxA, NIT3, AT4G16140, E1 ALPHA, AT3G44713, AT3G58640, BSK2, AT5G48385,
SWI1, AT5G02220, AT1G79090, AT4G31070, AT5G37480, AT4G16650, AT1G12160, AT4G34540, AT5G42957, AT4G26830, AT5G64710, OLEO3, FEI1, PLMT, AT3G15860, AT4G14315, NF-YC2, AT2G41160, SUMO1, AT1G64140, RAD23C, AT4G17200, BAM7, PYL3, SD3,
AT2G18540, OEP6, scpl16, AT5G54930, AT1G22460, AT1G14010, AT3G48660, AT3G30220, BGAL17, AT3G62097, KIN2, ckl12, RPT1A, AT1G78560, EMB1687, TUB7, AT2G34240, AT5G37350, AT1G50450, AT4G25260, AT5G12980, RHM1, AT4G28085, AT3G15240, AT1G74370,
ETFQO, EDA8, AT5G06970, ERF1-2, AT4G17930, CNGC4, FAP1, AT2G38905, AT1G79100, AFP3, AT4G02160, SRFR1, GOX3, AT5G12930, AT1G52450, MIR164c, AT5G61920, ATOEP16-2, AT1G17285, SYP23, BTS, AT1G72820, AT2G44920, CRF3, AT2G45360,
CFM2, AT1G05030, MPK9, AT2G03700, AT3G15220, AT2G47350, EMB1135, LIP2, AT5G16800, UGT75B2, AT5G16140, AT1G80865, BCAT4, GATA20, JAZ3, AT3G46930, AT1G07740, AT1G77100, CYP81H1, AT5G22970, PHS1, AT4G31080, AT4G24070, AT5G60590, AT1G01150,
AT1G62420, PARC6, TXND9, TUB8, PREP1, FLP1, AT1G19110, MYB27, AT3G60410, AT1G52950, AT3G05500, AT4G21910, ATECP31, AT5G61910, AT4G11730, AAH, MTP11, MS1, AT1G03982, UMAMIT6, SAG101, CIB1, AT2G36885, AT2G46535, AT3G06895,
AT5G10950, PDF1.4, MIR835, AT3G22275, CAC3, BUB3.1, AT1G31410, AT1G75530, PID, AT5G19810, Plsp2A, AT1G62780, AT5G41110, PP2-B15, AT3G26750, AT3G05130, ABC4, AT5G37340, AT5G51540, ORTHL, AT3G07250, AT4G17453, AT2G20470, AT1G78150, AT5G60000,
AT1G66553, XXT5, BUG22, NodGS, AT1G52430, SYP52, AT2G38025, AT4G35850, AT2G42640, AT4G39040, PME44, CKX5, AT1G07860, DFR, PDIL1-3, IPK1, AT4G22180, PTAC3, DGK1, LCAT3, UGT78D3, AT2G42040, CRU2, ERF1-3, AT5G05480,
AT4G29090, MGP3, AT3G15870, AT5G17650, SFH12, AT1G03990, AT3G03320, AT5G07315, SDN2, AT5G42960, UBC34, AT1G77370, AT5G26600, SDH2-3, NOP10, AT1G31950, AT1G64142, AT2G07360, SmD3, AT2G41150, AT1G14020, AT4G14020, AT4G24090, AT5G05965, AT4G17720,
AT3G03210, DPE1, RAD23A, VIM5, AT1G64150, APPR6, CRR2, FAO3, AT5G53540, AT1G52325, AT5G65380, AT2G01023, AT1G76290, AT3G01360, AT1G65120, AN3, PBS2, TOPP7, AT3G59020, FPS2, AT3G14340, POP4, ARF16, AT3G46920, AT2G08986,
AT4G16155, AT3G22510, APO3, AT2G20480, AT1G04560, LON4, ELF5A-1, AT5G61940, OLEO1, AT3G44704, NHO1, AT2G34238, HA11, SR34b, MIR399e, ECA4, AT3G53170

Regulon: BIM1 binding targets
Family: bHLH
Product: basic helix-loop-helix (bHLH) DNA-binding superfamily protein
GEO sample: GSM1925748
